# 3'-5' exonuclease activity

Organism: Xenopus laevis
Source: Gene Ontology annotations
Aspect: molecular function
Evidence codes: IEA electronic annotation; ISS sequence or structural similarity

Catalysis of the hydrolysis of ester linkages within nucleic acids by removing nucleotide residues from the 3' end.

Genes annotated directly (2):
- mre11.L (MRE11 homolog, double strand break repair nuclease L homeolog): enables, ISS
- wrn.L (Werner syndrome, RecQ helicase-like L homeolog): enables, IEA; ISS

Genes annotated directly: enables, IEA (13):
- nme7.L (NME/NM23 family member 7 L homeolog)
- exd2.L (exonuclease 3'-5' domain containing 2 L homeolog)
- rexo4.S (REX4 homolog, 3'-5' exonuclease S homeolog)
- exd3.L (exonuclease 3'-5' domain containing 3 L homeolog)
- exosc10.L (exosome component 10 L homeolog)
- nme7.S (NME/NM23 family member 7 S homeolog)
- trir.S (telomerase RNA component interacting RNase S homeolog)
- trex2.S (three prime repair exonuclease 2 S homeolog)
- aplf.L (aprataxin and PNKP like factor L homeolog)
- rexo4.L (REX4 homolog, 3'-5' exonuclease L homeolog)
- exd1.L (exonuclease 3'-5' domain containing 1 L homeolog)
- exd2.S (exonuclease 3'-5' domain containing 2 S homeolog)
- trir.L (telomerase RNA component interacting RNase L homeolog)

Shown not to apply (1):
- exd1.L : enables, ISS

Further genes annotated to more specific terms (29):
- tatdn1.L (TatD DNase domain containing 1 L homeolog)
- cnot8.S (CCR4-NOT transcription complex subunit 8 S homeolog)
- rad9a.L (RAD9 checkpoint clamp component A L homeolog)
- dis3l.L (DIS3 like exosome 3'-5' exoribonuclease L homeolog)
- pde12.S (phosphodiesterase 12 S homeolog)
- eri3.L (ERI1 exoribonuclease family member 3 L homeolog)
- cnot7.S (CCR4-NOT transcription complex subunit 7 S homeolog)
- usb1.L (U6 snRNA biogenesis phosphodiesterase 1 L homeolog)
- cnot6l.S (CCR4-NOT transcription complex subunit 6-like S homeolog)
- apex1.S (APEX nuclease (multifunctional DNA repair enzyme) 1 S homeolog)
- apex1.L (APEX nuclease (multifunctional DNA repair enzyme) 1 L homeolog)
- parn.L (poly(A)-specific ribonuclease L homeolog)
- isg20l2.S (interferon stimulated exonuclease gene 20kDa like 2 S homeolog)
- parn.S (poly(A)-specific ribonuclease S homeolog)
- atrip.S (ATR interacting protein S homeolog)
- dis3l2.S (DIS3 like 3'-5' exoribonuclease 2 S homeolog)
- cnot6l.L (CCR4-NOT transcription complex subunit 6-like L homeolog)
- eri1.L (exoribonuclease 1 L homeolog)
- dis3.L (DIS3 homolog, exosome endoribonuclease and 3'-5' exoribonuclease L homeolog)
- tatdn3.L (TatD DNase domain containing 3 L homeolog)
- eri2.L (ERI1 exoribonuclease family member 2 L homeolog)
- rad9b.L (RAD9 checkpoint clamp component B L homeolog)
- cnot8.L (CCR4-NOT transcription complex subunit 8 L homeolog)
- eri3.S (ERI1 exoribonuclease family member 3 S homeolog)
- apex2.L (apurinic/apyrimidinic endodeoxyribonuclease 2 L homeolog)
- noct.L (nocturnin L homeolog)
- rexo2.L (RNA exonuclease 2 L homeolog)
- dis3l2.L (DIS3 like 3'-5' exoribonuclease 2 L homeolog)
- noct.S (nocturnin S homeolog)

Identifier: GO:0008408
Synonyms: 3'-5'-exonuclease activity
Parent terms: is a exonuclease activity
Child terms with annotated genes: 3'-5'-RNA exonuclease activity (24); 3'-5'-DNA exonuclease activity (12)
